Transcription factor: IRF9 (interferon regulatory factor 9)
Species: Homo sapiens
Database: ChEA3, ReMap ChIP-seq library
Content: genes near the strongest ChIP-seq peaks of the factor, merged over experiments

Putative targets (1446):
TRIB3 TXNDC2 MKNK2 BHLHE40-AS1 BHLHE40 NRSN2-AS1 RTN4 NRSN2 SNORD3J HNRNPF NEAT1 GDF15 LINC00656 BBC3 KCNH2 ANP32B MIR3190 MIR3189 MALAT1 LINC01816 RNU6-927P CYB561 MIR5188 RN7SL66P UBC
MIR4645 HPCAL1 RBCK1 LINC02868 BTBD2 ZMYND8 RNA5SP478 NOS3 CCDC9 DDIT4-AS1 ZNF487 SLC26A1 LAPTM5 LRRC25 CMBL KCTD14 PCK2 SERPINB1 SECTM1 IDUA DGKQ SCARB1 SLC30A2 DDIT4 C12orf76
FLNC IKBKG ST3GAL2 RNU4-7P TRIM63 EEF1A1 C20orf202 VAPA RAPGEF3 COPZ1 NFE2 IRF2BP2 RN7SKP249 ADAMTS14 EIF1 PGPEP1 MIR612 LINC00885 LINC00184 FGFRL1 TAL1 MIR320B1 CD7 FRMD8 LINC01768
SUSD1 G6PD IRF9 ANXA9 MID1IP1-AS1 NELFE SKIC2 EXTL1 PCBP1-AS1 RNA5SP383 HS1BP3-IT1 MIR4420 RNU7-107P TEX19 EHD1 GTPBP2 RAD21L1 MAD2L1BP RNU6-543P MINDY1 PRUNE1 DMTF1 LRRC61 ZGLP1 MIR1236
DCAF11 RNU7-181P ACTR3C NRL LINC01962 THRSP DCUN1D3 ERI2 WHR1 RNU6-23P LYRM1 FITM1 CERS2 MIR5194 MID1IP1 SLC2A1 SLC2A1-DT DXO RN7SL513P LINC00870 MIR192 PSME2 PSME1 MIR3692 MIR194-2
RNF31 CBFA2T3 TNFAIP3 IL1A SLC25A45 MIR7703 EMC9 PTPN7 UBXN11 CD52 IGSF3 LYL1 OR2V2 SESN2 ATP5IF1 DLGAP1-AS2 REC8 RN7SL332P ZBED10P ADGRG3 MIR194-2HG FHL2 FDX2 RN7SL668P CYRIB
F2RL3 ICAM5 CHCT1 RNA5SP404 RNA5SP449 PAPPA-AS1 HEMGN MRPS10 PDCD1LG2 TYW2 ZNF217 EPB41 LINC01970 SCARNA2 NFIL3 PRCD PRRT3 TFIP11 DNAJC8 MIR4738 UNK LEPROTL1 SCAP RNU6-950P XXYLT1-AS2
H3-3B LINC01413 LINC01503 ASPRV1 MIR6787 MIR6750 NUP210 MLXIP NRBF2 LSM4 RN7SL36P CSNK1D MBD6 PIM1 DDIT3 BTBD19 TMEM168 MIR6504 FAM174B LINC00607 CXorf65 PDIK1L MLLT11 MIR661 FADS1
CRYBG2 MRC2 CCDC174 SLC16A3 DNAH17 HLA-DMA CARD8-AS1 MIR616 CARD8 ICAM4 TH2LCRR CFB DYNLT4 CARD19 TNFRSF10B CCDC88B RAB14 BRD2 H2AC11 OPLAH H2BC11 SLC35F6 CENPA ZBTB38 H4C4
SERPINB9P1 SPI1 IL2RG MIR6749 GUCA1B FBXO48 HCG20 PPP1R35 TRMT1 APLF VIM MIR3128 ATG7 NACC1 TMPO KMT5A RNU1-108P ZC3HAV1 MIR7155 TMPO-AS1 PTP4A2 YDJC TMEM74B RNU6-884P MRPL48
IL13 CLIP1-AS1 PPP1R15A LMO2 MAP3K5 LINC01270 UBA6-DT C10orf95 ANKRD13D RARRES2 UBA6 MIR6846 TRDMT1 VIM-AS1 ABT1 H4C9 GPR137 CCDC116 NANS C10orf95-AS1 RNU5E-6P MAP1LC3B2 STK40 BNIPL C1orf56
IFITM3 CDC42SE1 DLGAP1-AS1 H3C4 GABPB2 WASF2 NFKBIA ARL8A ALG14 RNA5SP493 ZCWPW1 TUBB1 MEPCE KLHDC4 MBOAT4 CXCL2 SARAF H2AC7 MIR6758 CXCL3 MIR6855 H2BC7 HLCS FHL3 SRRD
FOXO4 HPS4 RNY3P11 SSBP4 PPARD DAP C4A SACK1F POLR3E RNU6-510P SF3A3 ARHGAP9 AMN1 CD84 ZNF692 HNRNPA2B1 PLEC C2-AS1 RNU1-52P LINC00887 PRRT3-AS1 RN7SL827P BCL7B CBX3 SLC48A1
FAH UTP11 FCSK CPNE6 RN7SKP155 H4C5 PLEKHA4 SDF2L1 RNVU1-34 ELAPOR1 SH2B3 TXNIP MATN1 PLCB3 CFAP276 RNU7-103P CTSZ PPP1R14B ODF1 OTUD5 SLC12A7 PLK3 GLI1 LSM10 RN7SL88P
RNA5SP236 NDUFC2-KCTD14 LINC01988 RNA5SP192 PPIL1 PAFAH2 MORN3 LINC01354 LINC02577 TMEM167B H2AC25 H2BC26 IL1R1 CLIP1 CBX4 MAG RNU6-722P LINC01977 NDUFC2 MIR146B CBLIF MIR223 MIR3137 PRKAR2B MGAT4B
PANDAR MED12 RNU6-148P ATG9B DCTN6 SBNO1 MIR8072 TMEM116 CYTL1 ERP29 RN7SL174P IL4 POLH-AS1 CDKN1A C6orf89 PRAME SQSTM1 LINC00964 LUZP6 IL10RA HNRNPA1 EXOSC4 SLC68A1 ZNF114 CBX5
ATP5F1E NBEAL2 TMEM120B DOLPP1 CYGB GP1BB MIR4666A STRIP1 EPC1 LINC02913 MARS1 PCBP1 SH3BGRL3 CKAP2L NADK SOS1 IQCH-AS1 IPO4 CCDC12 GRK2 ENSA ZNF683 TRIM7 B4GALNT4 ST8SIA6
C15orf61 TEX9 MIR6847 INHBE CD22 LDLR BLTP3A ACE ABHD5 KIFC1 RFX7 RNU7-23P PLAAT4 TRIM56 ABCB8 RNU6-918P RSPH9 FAM3A INAFM1 CUEDC2 GAST CCDC57 LGALS3BP STAT5A FKBP2
DRC7 S100P CANT1 SMPD5 POR RNU1-88P PANK3 PRDX5 TRMT112 NES ANO10 C3orf86P KLF3 RNU4-27P RNU6-1219P H2BC12 ST6GALNAC2 SIGLEC6 KLF3-AS1 POLR2B CREG1 COQ4 ATG2A RNU6-1077P EPHB4
TRUB2 LINC02481 RNU7-193P CITED4 RNU6-1138P RNU6-560P SNHG16 GALK1 MATN1-AS1 PPP2R5B H2AC12 RNF187 NOA1 SEPTIN5 RNA5SP450 SULT2B1 RAN SLC12A9 SNORD1C CENPH ZNF672 SSBP1 WEE2-AS1 LINC00620 MFSD2B
NCOA7 FAM20B SYNCRIP IZUMO4 TXNDC12 BTF3L4 CARM1 MIR3143 SAMD9L RNU5E-1 POLR3B BCAT1 SUPT7L GHITM LINC00926 LAMTOR1 RNU6-152P KEAP1 SBK2 NCR3LG1 ANXA2R LINC02453 CFAP251 RAP1GAP SLC4A1AP
PPP1R3C IARS1 MIR301B SCARNA21B GPAA1 RNU5E-4P RFX1 SCYL1 NAV2-AS3 SMIM13 NINJ1 MOB3A SNORD1B PIGV DCTN2 SNHG32 UQCRQ S100PBP GSN MIR130B RN7SL284P H1-0 NQO2 LINC01011 PHLDB1
RNU6ATAC32P SNORD1A HSPA5 NARS1 WDR25 CPE MIR4487 TCF3 UCA1 TTYH2 KNL1 CXCL8 PELATON GDF9 ADAMTS4 RNVU1-32 MIR4662B REV1 PLD1 SHROOM1 ZFAT WARS1 SLC30A5 SNORD48 GMEB2
MHENCR PALMD SNORA84 RHBDD2 MIR3651 STX2 RNU6-1224P FTL YARS1 INTS7 DTL UTP23 AQP9 RAB33A NUPR1 CEBPB-AS1 CEBPB CDC42 GM2A SNORD102 SNORA27 RN7SL835P SERINC5 GSN-AS1 RAB3GAP1
ADGRA2 GET4 SLC25A37 ST6GALNAC1 CD247 LINC00243 RNU6-22P DYRK1A AHCYL1 MYEOV CCDC24 RNU7-55P USP48 ANKRD33 SFT2D2 EIF3H EIF4G3 PKNOX1 WIPI1 EEF1E1-BLOC1S5 EEF1E1 MTO1 RNY4P16 TMEM214 TBC1D13
RNU6-777P VSIG4 BCL3 MACC1 RBL1 MIR3163 RNU6-170P TUBB6 RN7SL63P MIR3925 PYCR2 GTF2H4 VARS2 RAB6A RPL21 PRCC LINC02340 TULP2 THRB THRB-AS1 TBC1D22B SLC12A9-AS1 BACH1 EXOSC7 RNU6-1069P
RNU5B-3P FXYD4 SMARCAD1 STING1 MRFAP1L1 RPS9 LINC00189 THUMPD1 CAMK2G MIR4672 EGLN2 SNORD52 NDUFS2 PHF21A SLC33A1 ZDHHC3 SNORD2 MIR1248 SNORA81 SNORA63 SNORA4 LINC01033 FIS1 EXTL3-AS1 RN7SL447P
GMPR SRXN1 RN7SL862P STAMBP KIF5A FAM241A MTHFD2 UTS2R TMEM217 RNU4-25P RSL24D1 UCP3 STX10 EIF4A2 NBAS IER2 GCAT TRA2B LINC00173 ZNF280A ASAP3 RNU5F-1 VEGFB EIF4EBP2 NR1D1
BCL2L13 TMC6 ATP6V1E1 SPMIP3 GUCY2EP RN7SL263P CYP3A43 DCTN4 MR1 SNORA48 SNORD10 SNORA67 CD68 RN7SKP175 RNU5D-1 PDE6A MPDU1 LRBA LINC00963 RSPH6A LARS1 ESRRA RNU6-975P LINC02561 CMTR1
SBK3 KLHDC7B KCNMB2 FOSL2 EPAS1 LPIN2 ZDHHC19 CABCOCO1 TECR RN7SL251P SLC35E2A ZNF843 TXNDC12-AS1 SLC51A H3-5 TCEA1 NUCB1 HSPBP1 HSPA1B ANKRD60 MOB1B ZNF821 MIR6741 COXFA4L2 ZC3H3
H3-4 RNU7-170P LINC01973 EGOT RNU2-62P RNA5SP185 RN7SL750P ANXA4 HSDL1 EIF4A1 SHMT2 PDZK1IP1 ZNF3 DNAAF1 CPAP SERPINE1 MIR4524B BRSK1 GSDMD RN7SL372P EIF5 SLC43A1 UBE2H P4HA2-AS1 KCNE3
TMC8 SLC34A1 YWHAG GPR32 KHSRP MIR3940 HJV MIR1207 RNU6-24P MIR5093 TMEM140 ANXA1 CGAS SELPLG TCP11L2 SACK1A RN7SKP241 FPR3 SH2D6 BLOC1S4 TGM2 CDCP1 PPIB SNX22 NTMT1
MAP2K5 DMAP1 MIR1229 RNU6-485P C1RL TLCD4 CAPG MED15 PTH2 GFY KLHL22 B4GALT2 RNU1-7P LINC01714 ICAM1 PTPRH LINC01344 UBE4A MAP3K19 GPATCH3 GPN2 NUDC PPM1F MTHFD2L GRINA
HMGN4 MIR4651 RN7SL823P BAD CLCN6 DPM2 CTSB CETN3 C6orf141 MUC1 SYF2 CATSPERZ FAM194C EFHB PHPT1 ERVFRD-1 RAB5A CCR7 CDC42-IT1 TLCD4-RWDD3 NAIF1 SLC25A25 NFU1 MIR1908 S1PR4
PAQR7 AUNIP RPL38 H2BC6 MIR8083 RHOBTB3 H2BC13 AIFM1 ZNF598 NPW TMEM86B ISG15 TMEM9 MIR92B BAX ZNF77 WEE1 MIR1260B TOMM20 SNORA14B STIM1 MIR4687 C1RL-AS1 HSD17B4 MTHFR
IL17C SNORA28 MIR6775 H2BC8 LDLRAD2 EIF4EBP1 GTF3C5 PDLIM7 RN7SL181P TFRC RNU7-18P MIR3175 MIR4309 LINC02323 H2AC13 MIR378H MAMDC4 MUC20 PIK3CG SH3BP5L BCL2L10 PTTG1IP NCLN EDEM1 ANAPC15
UCA1-AS1 IGLV4-69 RTN3 SSH3 ATL3 PLIN2 ZNF740 H2AC8 BOD1L2 RTP3 KSR1 ACAD9 CSAD TMSB4X DNAJC4 SETD4 RNU6-992P CBR1 MIR3124 EMID1 SLC27A4 RNA5SP327 MIR6804 STRN3 CKAP4
MOCS1 GSTM5 SLC6A6 RGL3 RNU6-761P LINC01992 HDAC11 HES4 ARL15 IL40 CHD2 RNA5SP117 MIR6886 RNU6-223P PPP6R1 MIR6803 MIR6802 RN7SL149P SLC40A1 STMP1 KCNK4 EIF4H ARL16 OXLD1 CCDC137
HGS KIAA2013 SUMO3 PLEKHG2 CLDN15 PGD MRPL24 TM9SF1 LINC02028 TRIM17 LINC01273 LINC00563 C19orf38 HDAC11-AS1 DSTYK FTH1 RNA5SP442 ARMC5 PSRC1 STAR DRC1 CBY3 CANX IDO2 SDC3
RNA5SP365 RNA5SP75 MITF PRICKLE1 TEX14 ZBTB41 RNU1-82P TCN1 PHF13 SLC37A2 MAML2 RNU11 EBLN1 TMED1 AJM1 COLGALT2 GPR37L1 LEAP2 GMEB1 TSEN15 AGT CIMAP1B ANKRD13C ANKRD13C-DT FPR1
TXNDC11 TP53BP2 SUSD3 ORAI2 TMEM209 SSMEM1 RAD51C USP3 MAP4 LINC00996 RAVER1 NFIX TMEM114 CARINH HAMP ERMP1 LINC01585 SCARNA16 MIR6516 TRMO PTPA ELP6 FOLR3 TRIP6 WSCD2
AGRN PLAAT2 FBXL18 ENG CBR4 KLHL21 SLC39A13 SRSF3 CRAT AP4S1 RN7SL219P OR52A5 CTSL POLR3GL MIR6875 BEST4 GALNTL5 USP36 H3C10 RPS6KA4 PRELID3B MYO3B KCNAB1-AS1 ANKRD34A SNORA40
MIR1304 SNORA18 SNORD5 SNORA8 SNORA1 SNORD6 SNORA32 SNORA25 SCARNA9 RNA5SP245 BEST1 IFT56 MCFD2 CERS6-AS1 NOSTRIN C20orf203 ATP6V0B SOX15 RNU6-988P MIAT RNA5SP190 ZER1 SLC4A1 SLC7A7 MRPL52
MMP14 GOLGA7 WDR5 ISYNA1 RNA5SP321 TREML2 VPS13D LINC02155 MIR4530 BKGD N4BP2L1 SNHG20 SEC14L1 PIP5KL1 KCND1 HBS1L AK1 GMPS FAM223A PDE6G RNU7-94P ASH2L PDLIM1 MIR3139 COPS6
DNAJB12 LINC02079 CCDC69 MEG3 SYNGR3 EEIG1 RN7SL605P RNU6-1154P IFITM1 LINC01303 RBP5 LIN28A KCTD6 RBM38 TYMP IFI16 GZMM PECAM1 MIR29B2 SYNJ2 SYNJ2-IT1 CRYBA4 SLC1A7 CORO7 DNAJA3
LINC01888 RNU6-227P LHX3 TRPT1 LINC01703 MIR570 PLOD1 MTMR14 TRIM46 EDF1 RN7SL200P RNF139-DT DLG5 RNU6-1218P HDGF KCNC3 RPF1 RN7SL610P BCOR ATF7IP2 NCOA1 RHOG NAV1 NUDT22 EDARADD
LINC02372 SORD RNU6-1157P KRTCAP2 RNF139 CATSPERH CDCA5 ZFPL1 VPS51 ATP8A2 FGF19 CLSTN3 MIR29C CBX8 RAB4B-EGLN2 RAB4B DLG5-AS1 CDC42BPG LTC4S TOR3A KIF2C DENND1A RN7SKP288 IRAK2 LINC02482
GNB1L RTL10 LMOD1 TIMM10 MIR3188 TBX6 PPP4C SMAD7 LEFTY2 PTPN1 RNU7-186P MCRIP1 GCGR C2orf76 LAMB3 SNTB2 HTRA3 C11orf96 SMIM3 NEBL DBI MIR589 LINC01637 AIFM3 LZTR1
TBC1D2 MIR8085 NEBL-AS1 MIR579 TAF13 SERPIND1 MAGEA10 MYBPHL GNG5 BZW2 CLEC11A RPL23 SNORA21 SNORA21B SPMAP1 CWC25 MIR4727 DBN1 FCER1G JUND RN7SKP44 RN7SKP150 KLHL15 CXXC5-AS1 RPS16
EIF2S3 OPA3 GPR4 LINC01993 ZNF175 BSG ANKMY2 SUPT5H MIR4505 SRI ARHGAP26-IT1 PSD H3-3A TSEN34 CYP3A4 SLC25A41 MBOAT7 RN7SL124P AGPAT3 PPP1R27 XPO5 POLH XKR3 MIR6506 DOK3
LYPLAL1 ZFP36 RNF222 AP1S1 HCG11 NDEL1 S1PR5 SMAD6 LYPLAL1-DT LEP ALDOA MTX1 RPL26 RN7SL444P IL23A STX6 PSPH CCT6A SNORA22B SNORA15 SPACDR PAN2 CD34 SUMF2 THBS3
ZNF687 GET1 RGS14 ERICH6 ERICH6-AS1 MAFF ADAT1 ZKSCAN4 ZSCAN9 IGLJ2 IGLC2 IGLJ3 IGLC3 IGLJ4 IGLJ5 IGLJ6 IGLJ7 IGLC7 RNU6-1250P SENP3-EIF4A1 G0S2 MAT2A SLC7A5 LTF TAF12-DT
PSMD9 ESYT2 ABHD2 HMGN1 HAPSTR1 ASTN2-AS1 TNFRSF8 SERBP1 RNU6-387P ZNF280B DNAJA2 TAF12 RAB11B-AS1 MIR4999 RAB11B MARCHF2 RNU6-1105P RASL11A GIPC1 BCORL1 NPRL3 MIR1208 ARK2N FZD5 PLXNA2
MIR6746 LINC02901 ZSWIM7 TTC19 LTO1 RBM27 RN7SKP72 ISG20L2 LRRN2 RNY4P17 RNU6-522P C1QTNF1 NFAM1 STAC3 RNU7-105P RANBP3 ALKBH3-AS1 DPH2 METTL25B CILP FLNC-AS1 GDPD5 CYREN LUADT1 LEFTY1
HSPA9 SNORD63 SNORD63B ETF1 CALM2 EIF2B3 PTK7 INSIG1 AKNA RN7SL353P ECSCR MFGE8 RN7SL664P DNAJC16 CD55 ARHGAP45 ATP6V1F RN7SKP91 MIR3194 VPS29 RAD9B ABHD17A SCAMP4 ADAT3 EMC3
HERPUD1 CETP TNRC18 GPN3 RHBDF2 MCL1 CRYBB1 CLPX DDAH2 LY6G6C LY6G6E ABHD16A LY6G6F LY6G6D MPIG6B CAVIN1 SENP3 CASP9 PIM2 MIA MIA-RAB4B HSPA4L GALM LINC01732 ATP7B
ALG11 MIR4292 RNU6-176P LINC01484 TNFAIP2 PCYOX1 MIR148B SOX12 SGF29 CEBPE SIRT3 PSMD13 NR1H2 NR0B2 TKT MIR25 LINC01625 MIDEAS RNA5SP124 CPN2 AGBL5 ZFP36L2 SLC2A4RG SCO2 PLXNB3
MIR93 NEB LINC00677 TRNAU1AP RNU6-194P TBL2 BAZ1B ENTPD1-AS1 RNU6-271P FAM110D SMKR1 DMWD LUCAT1 MIR106B FAM216A RN7SL525P ZBTB45 TRIM28 MIR6807 CHD1-DT TOP3B
